# thyrotoxicosis

Organism: Danio rerio
Source: Alliance of Genome Resources disease annotations
Evidence codes: IEA electronic annotation

A thyroid gland disease that is characterized by excess thyroid hormone.

Associated genes (2):
- il10 (interleukin 10): marker via orthology, IEA based on Il10 (Rno)
- mt-cyb (cytochrome b, mitochondrial): marker via orthology, IEA based on Mt-cyb (Rno)

Identifier: DOID:7997
Synonyms: thyrotoxicoses
Parent terms: is a hyperthyroidism
